Transcription factor: ZNF653 (zinc finger protein 653)
Species: Homo sapiens
Database: ChEA3 tissue library, adipose
Content: genes co-expressed with the factor in samples of this tissue

Co-expressed genes (300):
ACTR5, TSSK6, UBE2HP1, RP11-889L3.1, RSU1P1, AC012512.1, ABHD17AP4, CTC-329H14.1, RP11-134E15.2, RP5-837J1.1, RP11-288G3.3, ENPP7P9, GLRX3P2, TOX4P1, SHLD2P2, RP11-608O8.2, KRT8P15, SP6, RP11-490H24.5, TCAP, MOV10L1, OTOGL, RBBP4P1, TMC1, NXF3,
CALM2P2, MROH8, DNAJB5P1, CGAS, AC004980.7, RAC1P2, CTSV, MUTYH, WFDC11, CATSPERH, ZNF202, EPHA1, RP11-468E2.2, RP11-411B6.6, RP11-212P7.1, ESYT3, RAG1, SPATA31C1, BCS1L, UBE2Q2P16, FAM229B, PDZK1IP1, ZNF689, SNHG33, TTC13,
BSN, NLRP12, ZNF77, GRK4, TMEM216, C2orf42, ZNF324, DUSP28, POLB, ZNF14, HES4, FAM86B3P, SUPT16HP1, KCTD6, IP6K1, GCNT2, CLK3, RP11-69H7.2, SLC9B2, LSM5, FKBP9P1, CST7, HEMGN, MED23, TMEM130,
ZNF551, VPS37C, NDC80, SNAPC2, FZD3, CHD7, SLC35D4, RWDD2A, DNAJB12, FTH1P2, CTD-3092A11.1, MANSC1, SPDYE6, PLA2G4E, L3MBTL3, DDI2, ANKRD42, BYSL, DGCR5, PHAF1, ITGA2B, HSD3BP5, PARP11, PEX14, FAM220A,
R3HCC1L, BLOC1S5, NPIPA7, PAQR5, ZNF234, RP11-111M22.2, ZNF646, DNAJB6, DNM1P46, INTS5, SRRD, TBC1D20, DNAAF10, GLUD2, TRAPPC8, TINF2, ARSK, TMC2, SYT2, SIRPB2, TRADD, GALNT11, GATA2, AMIGO1, SLC7A4,
HOXD8, MACO1, USP20, AKIP1, CCN3, COQ7, PALM2AKAP2, SLC10A3, RALGPS1, MAPK7, ZNF391, UIMC1, FNTB, CPOX, PACSIN2, ABHD11, IHO1, NEU3, H2AC25, UNK, LAT, DPP9, HOXB4, CDKN2AIP, ACTR8,
GPN2, UTP14A, SLC10A5, VRK2, LSM7, TRAPPC2, ANKRD44, RINT1, ZNF28, ARPC5L, ZNF845, ARHGAP11B, ZNF432, TBC1D31, MRPL3, MIGA2, PM20D2, NEDD4L, TTC4, ARHGAP18, CRTC3, RFLNB, KMT5A, SCHIP1, MRPL21,
ZNF813, STAMBP, SIPA1, DUSP7, SMIM10L1, PCBP3, RP11-226E21.4, MAP1S, DOCK5, HNRNPLL, PITPNM1, NAA35, FTSJ1, GTF2H5, GUSBP1, ZNF226, SLC49A4, TAF11, RANBP10, TXNDC16, HOXA3, STXBP3, NT5C3A, WDR35, STARD5,
ATP7A, CUL3, CMAS, TRPC1, ING1, PRKRIP1, OGFOD3, GID4, CCDC93, ZNF438, REXO1, ZDHHC16, SLITRK2, TLR4, MNAT1, LIMD1, DISC1, MLH1, PHF6, H2BC26, UTP3, DNAJC18, COG8, CNDP1, TTPAL,
BTBD19, ST8SIA1, PHLPP2, BIVM-ERCC5, SOS2, GRWD1, NHSL1, ZXDC, THAP4, MITD1, PCDH19, CDR2, MRPS31P5, AOC4P, NBPF12, LTBR, TIMM10B, FLVCR1, DIPK2A, H3C10, ZNF585A, SPI1, DIMT1, MEPCE, EXOC2,
IWS1, FTSJ3, GAS2L1, XYLT2, ZNF248, DUSP5, LMTK2, RMND5B, INTS6L, DTX1, SENP3, SETP5, ZNF654, FOXK2, RPS6KA6, GSK3A, C2orf68, KCTD2, FUBP3, NSUN4, COMMD1, CSNK1G3, BRD7, BCKDK, CDC5L,
XPO5, HERC4, COPS2, CEP295, DYM, EARS2, FER, EEF1A1P6, NME3, CD300A, LMBR1, UBN1, LRRFIP2, RAD51D, HNRNPL, CD38, AP5Z1, PLCL2, SANBR, THYN1, DEDD, ANAPC2, CH17-385C13.2, LILRB2, CRLF3
